Organism: Homo sapiens
Source: DisGeNET, all sources
Class: Disease or Syndrome

Score below 0.1, mostly text-mined (9):
- CSF2 (colony stimulating factor 2)
- IL5 (interleukin 5)
- IL9 (interleukin 9)
- IL17A (interleukin 17A)
- MYOC (myocilin)
- TNF (tumor necrosis factor)
- IL37 (interleukin 37)
- PACC1 (proton activated chloride channel 1)
- IL38 (interleukin 38)

Disease: Chronic primary angle closure glaucoma
UMLS: C0543991
